# ZNF775 (zinc finger protein 775)

Organism: Homo sapiens
Source: ChEA3, ARCHS4 co-expression library
Content: the 300 genes whose expression follows the factor's most closely across public RNA-seq samples

Co-expressed genes (300):
HMGB3P15, RPS15AP38, LHX2, ANO8, MAP6, RHOQP1, FBXL19, NOP53, NHLH1, RPL13, RPS9, PPDPF, CARMIL2, CNIH2, REPIN1, GPC2, DTX3, LIMD2, TMEM259, TLE5, RNF44, CTXN1, CSK, LEMD1, CSNK1G2,
EVL, ARHGEF1, CD37, PTOV1, STMN3, RPL36AP39, MIDN, UBALD2, ABHD17A, RPL17P25, BEND5, MLLT1, LINGO1, FBRSL1, H1-10, ANKRD13B, GRK2, DCAF15, POU2F2, ZNF865, ELAVL3, SAP25, LEMD2, SSBP4, MED25,
BTBD2, RPS11, ARHGAP45, RACK1, LSM14B, PRR12, PBX2, TCF3, ENKD1, CORO1A, TBC1D10C, PHF21B, WASH6P, PITPNM1, FAM171A2, KLF16, RING1, MEX3A, SNRNP70, RPS15A, RPS27P14, ARHGAP4, ZNF787, CERK, ZNF48,
RPLP2, SF3A2, RPS15, GIGYF1, LENG9, PPP1R12C, ARVCF, ISLR2, RASGRP2, RPL13A, ATP6V0C, CD79A, MAP2K2, GPSM3, NELFB, ACAP1, ABCA7, EGLN2, UNCX, PPP6R1, GSK3A, GRK6, S1PR4, SIPA1, RGS14,
RPL26, RHOT2, RAVER1, RCOR2, RPS2, H3-3A, GMIP, TRABD, TMC8, RASAL3, SMARCA4, PIK3CD, DDAH2, RAB11B, RPL18, FLOT2, MAP7D1, PKN1, RPL27AP8, TMC6, SBF1, APC2, NLRP1, AKNA, ZMIZ2,
GNAI2, SOX12, DPYSL4, SHISA5, ZNF219, WAS, POLRMT, LMF2, HES5, CNTFR, CARD11, SH3BP1, CCDC88B, CTDNEP1, CLASRP, FMNL1, RPS29, TSC22D4, BAG6, MICAL1, CIC, CIB2, FCMR, LHX5, HDAC10,
EFS, H3P6, SUN2, RPL28, TEPSIN, KIF21B, RPS10, SLC35E2B, LRCH4, GDAP1L1, SHKBP1, LSP1, PCBP1, RPL7A, ARHGAP30, ARRB2, STK11, PPP1R9B, CDKN1C, MOB3A, KDM4B, WDTC1, RNF166, RAC2, HIRA,
SIX5, UBALD1, FCHO1, HLA-B, ICAM3, TNK2, NAT14, SSBP3, EML3, PRKD2, GDI1, FEZF2, HES4, GNB2, MAP2K7, DGKZ, EHMT2, SBK1, MIB2, ZSCAN18, SMARCB1, REXO1, RPS8, TSR3, BRSK2,
VPS51, YPEL3, NACAD, PBXIP1, MTA1, PCGF2, MUS81, MARCKSL1, ZNF653, MGAT3, PAGR1, PABPN1, GPR137, SF1, OGFR, LRRC4B, FAM78A, PARP10, ZNF358, RANBP3, ZIC1, USP20, XPO6, LFNG, FAM89B,
SLC25A6, ARHGEF18, ZAP70, FBRS, CRB2, SYMPK, HLA-A, ATXN7L3, VPS37D, MKNK2, TMUB1, SREBF2, KCTD17, CENPV, PATZ1, SIGIRR, RPL7P9, MYO1G, UBE2I, CYTH1, GRAMD1A, RPL10A, TRIM28, DEF6, SYNGAP1,
ZBTB22, ZDHHC18, IQSEC1, BBC3, PACS1, MOGS, DLGAP4, RPS15AP11, TBKBP1, FAM53B, RPL27A, CCDC106, RTN4RL2, KRABD3, MAPK8IP3, SCRT1, SEPTIN9, PLA2G6, NADK, GLT1D1, TYK2, PLCG1, ROGDI, KCNAB2, REC8,
RAB43, ABTB1, HDAC5, DAZAP1, NUP210, KLF2, ARID3B, ARHGEF2, SSNA1, DPYSL3, GDF1, ANKRD13D, MIIP, CARHSP1, CDC34, MARK4, PPP2R5B, HSPE1P2, ANAPC2, KMT2B, PGAP6, RNF187, TCF7, R3HDM4, CIRBP
